Ttc9
Mus musculus, miEAA, miRTarBase mature

microRNAs (2):
- mmu-miR-223-3p
- mmu-miR-17-5p
